Disease: autosomal recessive intellectual developmental disorder 65
Species: Mus musculus
Database: Alliance of Genome Resources disease annotations
Description: An autosomal recessive intellectual developmental disorder that has material basis in homozygous or compound heterozygous mutation in the KDM5B gene on chromosome 1q32.
Identifier: DOID:0081226
Synonyms: INTELLECTUAL DISABILITY, AUTOSOMAL RECESSIVE 65; KDM5B-related condition; KDM5B-RELATED DISORDERS; Mental Retardation, Autosomal Recessive 65; MRT65
Parent terms: is a autosomal recessive intellectual developmental disorder
Evidence codes: IEA electronic annotation

Associated genes (1):
- Kdm5b (lysine demethylase 5B): implicated via orthology, IEA based on KDM5B (Hsa)
